TFDP1
Homo sapiens, Harmonizome dataset NURSA Protein-Protein Interactions

transcription factor Dp-1. This gene encodes a member of a family of transcription factors that heterodimerize with E2F proteins to enhance their DNA-binding activity and promote transcription from E2F target genes. The encoded protein functions as part of this complex to control the transcriptional activity of numerous genes involved in cell cycle progression from G1 to S phase. Alternative splicing results in multiple transcript variants. Pseudogenes of this gene are found on chromosomes 1, 15, and X.[provided by RefSeq, Jan 2009] (NCBI Entrez Gene Database, 7027)

Link: http://www.ncbi.nlm.nih.gov/gene/7027
Set type: interacting protein
Association: protein-protein associations by co-occurrence of proteins in complexes recovered using IP-MS
Measurement: protein complex by immuno-precipitation followed by mass spectrometry

Genes (3):
- E2F4 (E2F transcription factor 4)
- RBL2 (RB transcriptional corepressor like 2)
- RB1 (RB transcriptional corepressor 1)
